Disease: Fontaine progeroid syndrome
Species: Rattus norvegicus
Database: Alliance of Genome Resources disease annotations
Description: A progeroid syndrome that is characterized by poor growth, abnormal skeletal features, and distinctive craniofacial features with sagging, thin skin, and decreased subcutaneous fat suggesting an aged appearance that is most pronounced in infancy and improves with time and that has material basis in heterozygous mutation in the SLC25A24 gene on chromosome 1p36.
Identifier: DOID:0051067
Synonyms: Congenital Progeroid Syndrome, Petty Type; CRANIOFACIAL DYSOSTOSIS, HYPERTRICHOSIS, HYPOPLASIA OF LABIA MAJORA, DENTAL AND EYE ANOMALIES, PATENT DUCTUS ARTERIOSUS, AND NORMAL INTELLIGENCE; Craniofacial dysostosis, patent ductus arteriosus, hypertrichosis, hypoplasia of labia majora, dental and eye anomalies; Fontaine Progeroid Syndrome; FPS; GCM syndrome
Parent terms: is a patent ductus arteriosus; is a progeria; is a hypertrichosis; is a Growth Disorders; is a Multiple Abnormalities; is a Craniofacial Abnormalities
Evidence codes: IEA electronic annotation

Associated genes (1):
- Slc25a24 (solute carrier family 25 member 24): implicated via orthology, IEA based on SLC25A24 (Hsa)
